Organism: Homo sapiens
Source: Enrichr library ARCHS4 IDG Coexp
Set type: genes whose expression correlates most with the named gene across public RNA-seq samples
Resource: http://amp.pharm.mssm.edu/archs4

Genes (299):
ACHE, ACSL6, ADAM11, ADAM23, ADGRB2, ADORA1, AIFM3, ANKRD34A, APBA1, APBA2, APBB1, APLP1, ARHGDIG, ARHGEF4, ASPHD1, ASPNAT, ATL1, ATP13A2, ATP1A3, ATP2B2, ATP2B3, ATP6V0A1, ATP6V0E2, ATP6V1G2, ATP8A2,
B3GAT1, B4GALNT1, B4GAT1, BRSK1, BRSK2, BSCL2, BSN, C14orf132, CA11, CABP1, CABP7, CACNA1G, CACNB1, CACNG3, CADM3, CALCA, CALCB, CALM3, CALY, CAMK1D, CAMK2A, CAMK2B, CAMK2G, CAMK2N1, CAMK2N2,
CASKIN1, CCDC184, CCDC92, CDH22, CDIP1, CDK5R2, CEND1, CERS1, CHN1, CHODL, CHRM1, CHST1, CIMIP2A, CKMT1B, CLEC2L, CLIP3, CLSTN1, CMIP, CNTNAP1, CPEB1, CPEB3, CPLX1, CPLX2, CPNE6, CREG2,
CSDC2, CTIF, DCLK1, DDN, DIRAS1, DIRAS2, DLG2, DLG4, DNAJB2, DNM1, DOCK3, DUSP8, DYNC1I1, DYNLL2, EHD3, ELAVL3, ELMOD1, ENO2, ENTREP2, EPB41L1, EPB41L3, FAIM2, FAM131B, FAM163B, FAM171A1,
FAM177B, FAM219A, FBLL1, FBXO2, FBXO44, FCRLB, FGF9, FNDC10, GABBR1, GALNT16, GALNT9, GDF1, GDI1, GNAO1, GOLGA7B, GPR162, GRIK4, GRIN1, HAPLN4, HCN1, HCN2, HPCAL4, HRH3, HSPA12A, HTR2A,
INPP5F, IQSEC3, JPH3, JPH4, KCNA1, KCNC3, KCNH3, KCNJ4, KCNJ9, KCNK3, KCNK4, KCNK9, KCNQ2, KCNT1, KIAA0513, KIF1A, KIF21A, KIF3A, KIF3C, KIF5A, KLC1, KLC2, KNDC1, LGI3, LHFPL4,
LINGO4, LMTK3, LPCAT4, LYNX1, MAP1A, MAP1LC3A, MAP7D2, MAPK8IP1, MAPK8IP2, MAPRE3, MAPT, MFSD6, MT3, MTRNR2L3, NACAD, NAP1L2, NAPB, NCDN, NCS1, NDRG4, NEFH, NEFHP1, NEFL, NEFM, NGEF,
NOS1AP, NPTXR, NRGN, NRXN2, NYAP1, OLFM1, PACSIN1, PALM, PAQR8, PCSK1N, PDXP, PDZD4, PEX5L, PHF24, PHYHIP, PIANP, PIP5K1C, PLD4, PNMA3, PNMA8B, PPP2R2C, PPP2R5B, PRDM6, PRKAR1B, PRNP,
PRPH, PRRT1, PRRT2, PSD, RAB36, RAB3A, RAB6B, RAPGEF4, RBFOX1, RCAN2, REEP2, RIMKLA, RIMS3, RNF157, RNF208, RP11-486A14.1, RP11-810K23.10, RP5-1187M17.10, RPH3A, RTN1, RTN3, RUNDC3A, SCAMP5, SCN1B, SCN4B,
SCN8A, SEPTIN5, SEZ6L2, SLC12A5, SLC17A7, SLC22A17, SLC25A18, SLC25A23, SLC35D3, SLC35F3, SLC45A1, SLC4A3, SLC5A7, SLC6A7, SLITRK1, SMIM10L2A, SMIM10L2B, SNAP25, SNAP91, SNCB, SNCG, SNPH, SOHLH1, SPOCK1, SPOCK2,
SPRYD3, SPTBN4, SRRM3, STMN3, STX1B, STXBP1, SULT4A1, SUSD2, SV2B, SV2C, SYN1, SYN2, SYNDIG1L, SYNGR1, SYNGR3, SYP, SYT1, SYT11, SYT2, SYT3, TAFA5, TCEAL6, THY1, TLCD3B, TMEM130,
TMEM132E, TMEM151A, TMEM179, TMEM233, TMEM59L, TOM1L2, TPPP, TSPAN7, TTBK1, TTBK2, TUBB4A, UBE2O, UCHL1, UNC5A, UTS2, VAMP1, VAMP2, VAT1L, VSNL1, VSTM2B, VWA5B2, WBP2, YWHAG, YWHAH

Gene set: FXYD7 IDG ionchannel ARCHS4 coexpression
